Set: regulation of lymphocyte chemotaxis
Species: Homo sapiens
Database: Harmonizome dataset GO Biological Process Annotations 2015
Description: Any process that modulates the frequency, rate or extent of lymphocyte chemotaxis. (Gene Ontology, GO_1901623)
Link: http://amigo.geneontology.org/amigo/term/GO:1901623
Set type: biological process

Genes (16):
ADAM17, PTK2B, CXCL13, CCL3, CCL5, TNFSF14, ADAM10, CXCL10, XCL1, CCR2, PADI2, S100A7, CCL7, CCL2, TMEM102, WNT5A
